Organism: Homo sapiens
Source: DGIdb

Targets (6):
- APEX1 (apurinic/apyrimidinic endodeoxyribonuclease 1): DTC
- HPGD (15-hydroxyprostaglandin dehydrogenase): DTC
- KDM4E (lysine demethylase 4E): DTC
- MAPT (microtubule associated protein tau): DTC
- RECQL (RecQ like helicase): DTC
- VDR (vitamin D receptor): DTC

Compound: HEMATOXYLIN
